Organism: Schizosaccharomyces pombe
Source: Gene Ontology annotations
Aspect: molecular function
Evidence codes: IBA biological aspect of ancestor; IMP mutant phenotype

Genes annotated directly (1):
- cgs2: enables, IMP PMID:21118717; IBA

GO term: 3',5'-cyclic-GMP phosphodiesterase activity
Catalysis of the reaction: 3',5'-cyclic GMP + H2O = GMP + H+.
Identifier: GO:0047555
Synonyms: 3',5' cyclic-GMP phosphodiesterase activity; cGMP phosphodiesterase activity; cGMP-specific phosphodiesterase activity; cyclic GMP phosphodiesterase activity; guanosine cyclic 3',5'-phosphate phosphodiesterase activity
Parent terms: is a 3',5'-cyclic-nucleotide phosphodiesterase activity
